Organism: Homo sapiens
Source: Gene Ontology annotations
Aspect: biological process
Evidence codes: IEA electronic annotation

Genes annotated directly (1):
- NMU (neuromedin U): involved in, IEA

GO term: negative regulation of gastric emptying
Any process that decreases the frequency, rate or extent of any gastric emptying process, the process in which the liquid and liquid-suspended solid contents of the stomach exit through the pylorus into the duodenum.
Identifier: GO:0120061
Parent terms: is a negative regulation of digestive system process; is a regulation of gastric emptying
Regulates: negatively regulates gastric emptying
